Gene list: regulation of cell activation
Species: Homo sapiens
Database: Harmonizome dataset GO Biological Process Annotations 2025
Description: Any process that modulates the frequency, rate or extent of cell activation, the change in the morphology or behavior of a cell resulting from exposure to an activating factor such as a cellular or soluble ligand. (Gene Ontology, GO_0050865)
Link: http://amigo.geneontology.org/amigo/term/GO:0050865
Set type: biological process
Association: gene-biological process associations from curated gene annotations
Measurement: association by literature curation

Genes (12):
APP, EMILIN1, FCER1G, FUNDC2, GNAQ, IL6, LILRA2, LILRA5, SLC48A1, SYK, TEC, TREM2
